histone H3K14 deacetylase activity, hydrolytic mechanism
Candida dubliniensis CD36, Gene Ontology annotations

Catalysis of the reaction: histone H3 N6-acetyl-L-lysine (position 14) + H2O = histone H3 L-lysine (position 14) + acetate. This reaction represents the removal of an acetyl group from lysine at position 14 of the histone H3 protein.

Identifier: GO:0031078
Synonyms: histone deacetylase activity (H3-K14 specific); histone H3-K14 deacetylase activity
Parent terms: is a histone H3K deacetylase activity; is a histone deacetylase activity, hydrolytic mechanism
Aspect: molecular function
Evidence codes: IEA electronic annotation

Genes annotated directly (3):
- RPD31 (histone deacetylase): enables, IEA
- HDA1 (histone deacetylase): enables, IEA
- HST1 (histone deacetylase): enables, IEA
